Kinome_519
Homo sapiens, DSigDB

Evidence: kinase inhibitor profiling, Roche panel

Targets (2):
- FLT1 (fms related receptor tyrosine kinase 1): Ki 10.0 nM
- AXL (AXL receptor tyrosine kinase): Ki 3.16228 nM
